Organism: Homo sapiens
Source: Harmonizome dataset TargetScan Predicted Nonconserved microRNA Targets
Set type: microRNA
Association: target gene-microRNA associations predicted using nonconserved miRNA seed sequences
Measurement: association by computational motif search

Genes (579):
OTOGL, SNX19, BORCS8, ZBTB41, COL5A2, USB1, NFIL3, ATP13A4, CD300A, KIF3A, S100PBP, OOSP2, ALDH7A1, PRDM6, PROS1, POLR1F, TMEM120B, BMS1, TRUB1, GPR88, TXNDC15, CRPPA, CNPPD1, ZNF248, RRS1,
CACNA1G, SCYL2, SPP2, ARSB, LHFPL2, ZC3H14, LIPT1, GORAB, KLF8, FAM9A, CAPN3, PTGR2, SIAH1, PF4, COL1A2, DTWD1, LDLRAD4, PRSS16, MMUT, ZNF277, MBOAT1, TUT7, COX7A2, ABL2, ASAP2,
AKAP1, TLL2, COL11A1, IL20RA, PLPPR1, TNFSF13B, TMEM154, NUP43, COPS4, KCNJ13, ZNF493, DDX52, SPTSSA, PADI2, ISCU, ZNF461, ADRA1A, GBP7, FMO5, CFAP68, CTSB, MCPH1, HNRNPA2B1, PEAK3, PLEKHA8,
EGF, FRMD8, DUSP16, CREBZF, NSD2, RPS6KB1, AFF1, PDE4B, METTL25B, UBQLN4, SRD5A3, GBP4, ZBTB11, MCL1, FKBP1A, TMEM47, HAVCR1, AHI1, RLIG1, ANAPC16, NFKBIZ, MGAT1, AKAP11, ZNF678, DNM1L,
LRRC7, AKAP17A, MFF, HNRNPR, PUS7L, SYTL5, SELL, MSL3, CTNND2, EIF3J, ZFAND1, NETO1, CERT1, RGR, C1orf50, HIP1, PNMA5, TMEM174, KCNJ1, MYOZ2, H2AJ, ZNF181, CLN5, SACM1L, PRAME,
SLC25A24, PLAU, PXMP2, TRADD, SRP72, GPM6B, PNO1, MAP6D1, HAL, HSDL2, DTYMK, CKAP2, CEP43, PPHLN1, FSHB, ADAMTS9, MPPED2, CADM1, ABCD3, NR1H4, CLOCK, ISCA1, NIPSNAP2, ZNF507, FMN2,
PRUNE1, LRRC3B, MACO1, FAM111A, MGAT4C, NOTCH2, CYB5R4, DENND5A, TNRC6C, LOXHD1, RIMS2, EPB41, TMEM132E-DT, ZNF75D, EPS15L1, FAM20A, REST, CDK12, MYNN, COPS9, EPPIN, FAM89A, CTSZ, MAN1A1, CCL23,
UBFD1, ATP11A, AZI2, BTBD1, DCLK1, SOX13, NRK, RAB4A, RALGPS1, ZNF302, RTN4, DEGS1, C17orf75, ZFY, ATG3, KBTBD3, ZNF93, DUSP4, TSSK1B, RRM2, PRKAR1A, CALCOCO1, CELF6, SPTLC1, PPP3R2,
HEY2, UVSSA, ANKH, ATP7B, TC2N, PCNP, SLC25A53, PIPOX, KDM5D, POMP, PCDHB14, SPRTN, CHL1, PHKA2, CERKL, TIMM8A, RBMX2, CLDN12, ZBTB22, PPM1E, SNTB1, MIF4GD, TIGAR, TGFB2, SMC4,
NSD3, GOLGA8A, SNRPD1, GOLGA8B, ADIPOR2, ZNF37A, HNRNPH1, PIEZO2, C18orf63, CALHM4, TRIM32, TMC2, PRPS2, ZNF799, MCMBP, LAMB4, WASF3, KIF5C, BBX, DPP10, GINS3, MAD2L1, MME, POU2AF1, MYLK,
CDC20B, TUBA4A, TLR10, UPF2, SCLT1, HOXA2, ATXN7L3B, CKM, FAM78A, YTHDC1, SCN3A, ELAVL1, GABRP, SHC1, DYNC1LI2, HAPLN1, TRIAP1, CSKMT, HDAC8, RNF7, FKBP5, JCHAIN, NHLRC1, TENT4B, RALGDS,
ZNF792, ORC5, KDM5A, ANKRD45, TRIM34, ELF4, GOLGA6L10, ZNF443, OTULINL, THEM4, TRIQK, BOD1L1, PSEN1, DEDD, PELI2, USP43, ZC3H8, ADAMTS6, GATD1, FADD, TMEM213, RELL1, TRIM6-TRIM34, FAM156A, SIM2,
CTNNBL1, TOX3, CASP3, KRABD4, TOR1AIP1, SEC24D, TBC1D30, FAM156B, TASOR, ARSJ, PLCXD1, NFASC, ZNF451, RNF180, DOK5, STARD4, RAB40AL, TEX12, KLK2, SPRED1, CENPO, CFAP69, SLC28A1, ERO1A, AIPL1,
RMDN1, EXOC2, GABRQ, NEK2, NUFIP1, GRIP1, MAP4K5, ANXA2R, TMEM135, ZNF169, MAPK9, SEL1L2, RETREG1, VPS13B, GRIN2A, OIP5, DNAJA3, N4BP2L1, XPO5, HECW1, SOWAHC, RAB40A, SYNM, STXBP5L, TMEM8B,
IFI44L, PGM2L1, AGO4, TPK1, DMRTB1, NDUFC2, NEGR1, NDST3, ZNF502, ADAMTS3, NR3C2, TBC1D20, ATP5IF1, SRI, SEPTIN14, PLPPR5, UGT3A2, RAD21, TRIM33, MMP25, ST13, NAA11, PSME3, TBC1D9B, FMO2,
TSBP1, ARMC6, FUBP3, GCC1, AKAIN1, SH2D1B, ANTXR1, ZNF233, FPR3, PDCD1LG2, CCNL1, RIBC1, ETNK1, SAXO6, CDK2AP1, SLC35F3, PHTF2, AFTPH, ULBP1, OPRM1, BCLAF3, AP1M1, DHFR2, TBL1XR1, TMED7-TICAM2,
TCERG1, DISC1, SCN1A, EOGT, WDR48, RASL11B, STAM, ZNF441, ZNF684, FOXE1, BNIP5, MSX1, LINC02872, YTHDF2, LNPK, POU4F2, PVRIG, ZNF280D, TDO2, BEX4, PRKDC, AP1S2, RHAG, TFB1M, CSMD2,
TENM1, EXO5, CRBN, CORO2A, TICAM2, IFNAR2, IL34, RAP2C, SMO, BRAF, GJB3, CHML, ZNF563, F5, RYBP, ANKRD46, IRAK2, CD200R1, ACSBG2, TXK, ARNT2, THEMIS, NLRP1, NEMP2, TBC1D4,
CDC42, CHURC1, SLC41A3, TUBB1, ZNF45, CPA3, TOR1AIP2, HAPSTR1, DOCK2, RUNX1, ARL2BP, KIAA1328, G6PC2, MVB12B, HOXA4, PLXND1, YBEY, DCK, ANKRD22, DPH2, TOMM7, SMIM5, GNG4, EIF2B1, SPATA12,
NCAM1, ARHGAP28, WDR5B, MASP1, ZNF212, HOMER1, ATF2, ZNF607, FRZB, OPA1, DFFB, MCU, ELF2, FOXD4L5, FOXD4L4, ZNF142, CTPS2, SERF1A, GGA1, TMOD1, ZFYVE27, SERF1B, PPCDC, SPATA18, CENPV,
ASPN, COX11, DHFR, KMT5B, HLA-DPB1, SMIM8, FOXC1, MTUS1, SGO1, PLEKHA2, SLC41A1, APPL2, QTRT2, ZNF654, SMIM43, SLC30A10, NPNT, ARIH1, CCDC144A, OLA1, EXTL2, TMEM215, CHMP2B, DCANP1, NANOS1,
IL13RA2, HMBOX1, PBX1, SS18, COMMD10, TLCD2, EPM2AIP1, GABARAPL1, ZNF800, L2HGDH, VCPKMT, PAG1, ECT2L, PURA, OSER1, MYO10, MMP8, KIFBP, C6orf62, COPG2, METTL21A, SNN, TIPIN, MAEA, FECH,
MLH3, ATRNL1, ZNF14, PNKD, RS1, TLL1, ALDH1A2, CEP41, ESR2, MYO18B, C2orf69, CCR9, VEGFB, PRR23A, PCDHGA7, CACTIN, ASPH, TBC1D10B, RGL2, TOMM5, OLIG1, SLC25A5, SNX21, EHF, STK10,
RNLS, ZNF648, KLHL4, MAP3K8

Set: hsa-miR-4738-3p
Link: http://www.targetscan.org/cgi-bin/targetscan/vert_70/targetscan.cgi?mirg=hsa-miR-4738-3p
